microRNA set: neuron projection guidance (GO:0097485)
Species: Homo sapiens
Database: miEAA, GO Annotations indirect mature

microRNAs (185):
hsa-let-7a-5p, hsa-let-7b-5p, hsa-let-7c-5p, hsa-let-7d-5p, hsa-let-7e-5p, hsa-let-7f-5p, hsa-let-7g-5p, hsa-let-7i-5p, hsa-miR-106a-5p, hsa-miR-106b-5p, hsa-miR-10a-5p, hsa-miR-10b-5p, hsa-miR-1207-3p, hsa-miR-1238-3p, hsa-miR-1255a, hsa-miR-1255b-5p, hsa-miR-1285-3p, hsa-miR-130b-3p, hsa-miR-130b-5p, hsa-miR-132-3p, hsa-miR-143-5p, hsa-miR-147a, hsa-miR-154-3p, hsa-miR-17-5p, hsa-miR-181b-5p,
hsa-miR-1827, hsa-miR-1911-3p, hsa-miR-196a-3p, hsa-miR-198, hsa-miR-202-3p, hsa-miR-204-5p, hsa-miR-20a-5p, hsa-miR-20b-5p, hsa-miR-21-5p, hsa-miR-210-3p, hsa-miR-211-5p, hsa-miR-2113, hsa-miR-22-5p, hsa-miR-2276-5p, hsa-miR-25-3p, hsa-miR-296-3p, hsa-miR-3117-5p, hsa-miR-3124-3p, hsa-miR-3129-3p, hsa-miR-3180-5p, hsa-miR-3183, hsa-miR-3187-5p, hsa-miR-3192-5p, hsa-miR-32-5p, hsa-miR-320a-3p,
hsa-miR-335-5p, hsa-miR-3609, hsa-miR-361-5p, hsa-miR-3611, hsa-miR-3612, hsa-miR-363-3p, hsa-miR-367-3p, hsa-miR-3937, hsa-miR-425-5p, hsa-miR-4252, hsa-miR-4275, hsa-miR-4277, hsa-miR-4287, hsa-miR-4325, hsa-miR-4327, hsa-miR-4330, hsa-miR-4436b-5p, hsa-miR-4443, hsa-miR-4446-5p, hsa-miR-4458, hsa-miR-4469, hsa-miR-4486, hsa-miR-4500, hsa-miR-4524a-3p, hsa-miR-4537,
hsa-miR-455-3p, hsa-miR-4645-5p, hsa-miR-4649-5p, hsa-miR-4668-5p, hsa-miR-4670-3p, hsa-miR-4673, hsa-miR-4685-3p, hsa-miR-4707-5p, hsa-miR-4722-5p, hsa-miR-4723-3p, hsa-miR-4733-3p, hsa-miR-4735-5p, hsa-miR-4738-3p, hsa-miR-4753-3p, hsa-miR-4755-5p, hsa-miR-4768-3p, hsa-miR-4793-3p, hsa-miR-4796-3p, hsa-miR-487a-3p, hsa-miR-490-3p, hsa-miR-490-5p, hsa-miR-498-5p, hsa-miR-5006-3p, hsa-miR-5010-3p, hsa-miR-5011-3p,
hsa-miR-503-3p, hsa-miR-505-3p, hsa-miR-508-5p, hsa-miR-5091, hsa-miR-511-5p, hsa-miR-5189-5p, hsa-miR-5193, hsa-miR-5196-3p, hsa-miR-519a-3p, hsa-miR-519b-3p, hsa-miR-519c-3p, hsa-miR-519d-3p, hsa-miR-526b-3p, hsa-miR-548aa, hsa-miR-548ah-5p, hsa-miR-548ao-5p, hsa-miR-548ap-3p, hsa-miR-548ax, hsa-miR-548az-5p, hsa-miR-548t-3p, hsa-miR-548t-5p, hsa-miR-5583-5p, hsa-miR-5584-3p, hsa-miR-5586-3p, hsa-miR-5587-3p,
hsa-miR-5589-5p, hsa-miR-5691, hsa-miR-5694, hsa-miR-574-5p, hsa-miR-592, hsa-miR-597-5p, hsa-miR-605-5p, hsa-miR-612, hsa-miR-623, hsa-miR-642a-5p, hsa-miR-6499-3p, hsa-miR-650, hsa-miR-6501-3p, hsa-miR-6512-3p, hsa-miR-6512-5p, hsa-miR-6516-5p, hsa-miR-660-3p, hsa-miR-661, hsa-miR-670-3p, hsa-miR-6720-5p, hsa-miR-6729-5p, hsa-miR-6741-3p, hsa-miR-6744-5p, hsa-miR-6749-3p, hsa-miR-676-5p,
hsa-miR-6763-3p, hsa-miR-6768-3p, hsa-miR-6769b-3p, hsa-miR-6774-3p, hsa-miR-6780a-3p, hsa-miR-6786-3p, hsa-miR-6805-3p, hsa-miR-6808-5p, hsa-miR-6818-5p, hsa-miR-6832-3p, hsa-miR-6845-3p, hsa-miR-6849-3p, hsa-miR-6860, hsa-miR-6861-5p, hsa-miR-6867-3p, hsa-miR-6867-5p, hsa-miR-6880-5p, hsa-miR-6881-3p, hsa-miR-6885-3p, hsa-miR-6892-3p, hsa-miR-6893-5p, hsa-miR-7110-3p, hsa-miR-7111-3p, hsa-miR-7113-3p, hsa-miR-766-3p,
hsa-miR-7703, hsa-miR-7844-5p, hsa-miR-7847-3p, hsa-miR-7851-3p, hsa-miR-92a-3p, hsa-miR-92b-3p, hsa-miR-93-5p, hsa-miR-939-3p, hsa-miR-940, hsa-miR-98-5p
